PC(22:5(4Z,7Z,10Z,13Z,16Z)/22:4(7Z,10Z,13Z,16Z))
Homo sapiens, Harmonizome dataset HMDB Metabolites of Enzymes

Link: http://www.hmdb.ca/metabolites/HMDB08679
Set type: metabolite
Association: protein-metabolite associations by manual literature curation
Measurement: association by literature curation

Genes (77):
- PITPNB (phosphatidylinositol transfer protein beta)
- ARFGAP1 (ARF GTPase activating protein 1)
- PLA2G6 (phospholipase A2 group VI)
- PLA2G4D (phospholipase A2 group IVD)
- SGMS2 (sphingomyelin synthase 2)
- ATP8A2 (ATPase phospholipid transporting 8A2)
- CHPT1 (choline phosphotransferase 1)
- PLA2G4B (phospholipase A2 group IVB)
- PLCD3 (phospholipase C delta 3)
- PCYT1A (phosphate cytidylyltransferase 1A, choline)
- PLSCR3 (phospholipid scramblase 3)
- APOA5 (apolipoprotein A5)
- ATP8B1 (ATPase phospholipid transporting 8B1)
- SGMS1 (sphingomyelin synthase 1)
- PITPNM3 (PITPNM family member 3)
- ATP8B2 (ATPase phospholipid transporting 8B2)
- PLD6 (phospholipase D family member 6)
- PLD3 (phospholipase D family member 3)
- PLA2G4A (phospholipase A2 group IVA)
- ATP10A (ATPase phospholipid transporting 10A (putative))
- ATP11C (ATPase phospholipid transporting 11C (ATP11C blood group))
- ATP11B (ATPase phospholipid transporting 11B (putative))
- ABCB4 (ATP binding cassette subfamily B member 4)
- PLA2G15 (phospholipase A2 group XV)
- LPCAT2 (lysophosphatidylcholine acyltransferase 2)
- LPCAT1 (lysophosphatidylcholine acyltransferase 1)
- PLA2G2F (phospholipase A2 group IIF)
- MOGAT2 (monoacylglycerol O-acyltransferase 2)
- PEBP1 (phosphatidylethanolamine binding protein 1)
- ATP9A (ATPase phospholipid transporting 9A)
- ATP10D (ATPase phospholipid transporting 10D (putative))
- PLA2G12A (phospholipase A2 group XIIA)
- PLA2G5 (phospholipase A2 group V)
- PITPNM2 (phosphatidylinositol transfer protein membrane associated 2)
- LCAT (lecithin-cholesterol acyltransferase)
- PLA2G10 (phospholipase A2 group X)
- ATP11A (ATPase phospholipid transporting 11A)
- PLA2G3 (phospholipase A2 group III)
- PLD1 (phospholipase D1)
- CHKA (choline kinase alpha)
- LRAT (lecithin retinol acyltransferase)
- PLSCR4 (phospholipid scramblase 4)
- PLD4 (phospholipase D family member 4)
- PTDSS1 (phosphatidylserine synthase 1)
- PLB1 (phospholipase B1)
- ATP8B3 (ATPase phospholipid transporting 8B3)
- CEPT1 (choline/ethanolamine phosphotransferase 1)
- PLD2 (phospholipase D2)
- PLA2G2C (phospholipase A2 group IIC)
- ATP8B4 (ATPase phospholipid transporting 8B4 (putative))
- PLA2G4E (phospholipase A2 group IVE)
- PLA2G4C (phospholipase A2 group IVC)
- PITPNA (phosphatidylinositol transfer protein alpha)
- PLA2G12B (phospholipase A2 group XIIB)
- LPCAT3 (lysophosphatidylcholine acyltransferase 3)
- PLA2G1B (phospholipase A2 group IB)
- ATP10B (ATPase phospholipid transporting 10B (putative))
- PEBP4 (phosphatidylethanolamine binding protein 4)
- ATP8A1 (ATPase phospholipid transporting 8A1)
- PNPLA6 (patatin like domain 6, lysophospholipase)
- PEMT (phosphatidylethanolamine N-methyltransferase)
- CLC (Charcot-Leyden crystal galectin)
- PLA2G2D (phospholipase A2 group IID)
- LYPLA1 (lysophospholipase 1)
- PLA2G2E (phospholipase A2 group IIE)
- PLSCR1 (phospholipid scramblase 1)
- PCYT1B (phosphate cytidylyltransferase 1B, choline)
- BDH1 (3-hydroxybutyrate dehydrogenase 1)
- PLSCR2 (phospholipid scramblase 2)
- PCTP (phosphatidylcholine transfer protein)
- PITPNM1 (phosphatidylinositol transfer protein membrane associated 1)
- SCGB1A1 (secretoglobin family 1A member 1)
- PLA2G4F (phospholipase A2 group IVF)
- PLTP (phospholipid transfer protein)
- LYPLA2 (lysophospholipase 2)
- PLA2G2A (phospholipase A2 group IIA)
- PLSCR5 (phospholipid scramblase family member 5)
